Organism: Homo sapiens
Source: Probes & Drugs

Targets (5):
- ALDH1A1 (aldehyde dehydrogenase 1 family member A1): biochemical pActivity 4.55
- HPGD (15-hydroxyprostaglandin dehydrogenase): biochemical pActivity 4.8
- LMNA (lamin A/C): biochemical pActivity 4.85
- MAPT (microtubule associated protein tau): biochemical pActivity 4.85
- RORC (RAR related orphan receptor C): biochemical pActivity 4.58

Compound: WAY-642338
